RP11-252I14.2
Homo sapiens, miEAA, NPInter mature

microRNAs (5):
- hsa-miR-181b-3p
- hsa-miR-3167
- hsa-miR-4262
- hsa-miR-532-3p
- hsa-miR-543
